Organism: Mus musculus
Source: Mouse Genome Informatics, Mammalian Phenotype annotations of single-gene genotypes

Genes whose perturbation gives this phenotype (3):
- Prox1 (prospero homeobox 1): Prox1<tm1Gco>/Prox1<tm5(GFP/cre)Gco> PMID:20360386; Prox1<tm4.1Gco>/Prox1<tm4.1Gco> PMID:20360386
- Syk (spleen tyrosine kinase): Syk<tm1Tyb>/Syk<tm1Tyb> PMID:22186994
- Clec1b (C-type lectin domain family 1, member b): Clec1b<tm1.2Arte>/Clec1b<tm1.2Arte> PMID:22186994

Phenotype: decreased lymphatic vessel endothelial cell number
reduced number of the cells that line the lymphatic vessels
Identifier: MP:0010198
Synonyms: reduced lymphatic vessel endothelial cell number
Parent terms: is a abnormal lymphatic vessel endothelial cell morphology
